Organism: Homo sapiens
Source: Harmonizome dataset GO Biological Process Annotations 2023
Set type: biological process
Association: gene-biological process associations from curated gene annotations
Measurement: association by literature curation

Genes (22):
- ANO6 (anoctamin 6)
- APOH (apolipoprotein H)
- CNTN1 (contactin 1)
- DMTN (dematin actin binding protein)
- EMILIN1 (elastin microfibril interfacer 1)
- EMILIN2 (elastin microfibril interfacer 2)
- ENPP4 (ectonucleotide pyrophosphatase/phosphodiesterase 4)
- F12 (coagulation factor XII)
- F2 (coagulation factor II, thrombin)
- F2R (coagulation factor II thrombin receptor)
- HPSE (heparanase)
- NRG1 (neuregulin 1)
- PLAT (plasminogen activator, tissue type)
- PLAU (plasminogen activator, urokinase)
- PLG (plasminogen)
- SERPINE1 (serpin family E member 1)
- SERPINF2 (serpin family F member 2)
- ST3GAL4 (ST3 beta-galactoside alpha-2,3-sialyltransferase 4)
- THBD (thrombomodulin)
- THBS1 (thrombospondin 1)
- USF1 (upstream transcription factor 1)
- VTN (vitronectin)

Set: positive regulation of blood coagulation
Any process that activates or increases the frequency, rate or extent of blood coagulation. (Gene Ontology, GO_0030194)
Link: http://amigo.geneontology.org/amigo/term/GO_0030194
